UDP-galactosyltransferase activity
Canis lupus familiaris, Gene Ontology annotations

Catalysis of the transfer of a galactose group from UDP-galactose to an acceptor molecule.

Identifier: GO:0035250
Parent terms: is a UDP-glycosyltransferase activity; is a galactosyltransferase activity
Child terms with annotated genes: beta-N-acetylglucosaminylglycopeptide beta-1,4-galactosyltransferase activity (4); N-acylsphingosine galactosyltransferase activity (1); N-acetyllactosamine synthase activity (5); lactose synthase activity (1); UDP-galactose:glucosylceramide beta-1,4-galactosyltransferase activity (2); N-acetyl-beta-D-glucosaminide beta-(1,3)-galactosyltransferase activity (4); N-acetylgalactosaminide beta-1,3-galactosyltransferase activity (2); xylosylprotein 4-beta-galactosyltransferase activity (1); galactosylxylosylprotein 3-beta-galactosyltransferase activity (1); N-acetyllactosaminide 3-alpha-galactosyltransferase activity (1); ganglioside galactosyltransferase activity (1); procollagen galactosyltransferase activity (2); lactosylceramide 4-alpha-galactosyltransferase activity (1); tRNA-queuosine(34) galactosyltransferase activity (1)
Aspect: molecular function
Evidence codes: IEA electronic annotation

Genes annotated directly (2):
- B4GALT4 (beta-1,4-galactosyltransferase 4): enables, IEA
- B3GALT6 (beta-1,3-galactosyltransferase 6): enables, IEA

Further genes annotated to more specific terms (19):
- A4GALT (alpha 1,4-galactosyltransferase)
- B3GALNT1 (beta-1,3-N-acetylgalactosaminyltransferase 1)
- B3GALT2 (beta-1,3-galactosyltransferase 2)
- B3GALT4 (beta-1,3-galactosyltransferase 4)
- B3GALT5 (beta-1,3-galactosyltransferase 5)
- B4GALT1 (beta-1,4-galactosyltransferase 1)
- B4GALT2 (beta-1,4-galactosyltransferase 2)
- B4GALT3 (beta-1,4-galactosyltransferase 3)
- B4GALT5 (beta-1,4-galactosyltransferase 5)
- B4GALT6 (beta-1,4-galactosyltransferase 6)
- B4GALT7 (beta-1,4-galactosyltransferase 7)
- C1GALT1 (core 1 synthase, glycoprotein-N-acetylgalactosamine 3-beta-galactosyltransferase 1)
- C1GALT1C1 (C1GALT1 specific chaperone 1)
- COLGALT1 (collagen beta(1-O)galactosyltransferase 1)
- COLGALT2 (collagen beta(1-O)galactosyltransferase 2)
- GGTA1 (glycoprotein alpha-galactosyltransferase 1)
- LALBA (lactalbumin alpha)
- QTGAL (queuosine-tRNA galactosyltransferase)
- UGT8 (UDP glycosyltransferase 8)
